# TAP binding

Organism: Mus musculus
Source: Gene Ontology annotations
Aspect: molecular function
Evidence codes: ISO sequence orthology

Binding to TAP protein, transporter associated with antigen processing protein. TAP protein is a heterodimeric peptide transporter consisting of the subunits TAP1 and TAP2.

Genes annotated directly: enables, ISO (16):
H2-Q8, H2-L, H2-M3, H2-Q4, H2-Q6, H2-K1, H2-Q2, H2-Q10, H2-M10.1, H2-M2, H2-D1, H2-Q7, H2-M10.2, H2-M10.4, H2-T23, H2-Q1

Further genes annotated to more specific terms (3):
- Tap1 (transporter 1, ATP-binding cassette, sub-family B (MDR/TAP))
- Tap2 (transporter 2, ATP-binding cassette, sub-family B (MDR/TAP))
- Tapbp (TAP binding protein)

Identifier: GO:0046977
Parent terms: is a protein binding
Child terms with annotated genes: TAP1 binding (19); TAP2 binding (19)
